# Gastroesophageal Reflux

Organism: Homo sapiens
Source: Enrichr library PhenGenI Association 2021
Set type: genes mapped to variants associated with a trait
Resource: https://www.ncbi.nlm.nih.gov/gap/phegeni

Genes (11):
SEPHS1P2, TRY-GTA12-1, ADAMTS17, LINC01422, CSMD1, MCTP2, BTF3P7, MVB12B, RREB1, PBX3, SV2B
